Set: phospholipid-translocating atpase activity
Species: Homo sapiens
Database: Harmonizome dataset GO Molecular Function Annotations 2015
Description: Catalysis of the movement of phospholipids from one membrane bilayer leaflet to the other, driven by the hydrolysis of ATP. (Gene Ontology, GO_0004012)
Link: http://amigo.geneontology.org/amigo/term/GO:0004012
Set type: molecular function

Genes (15):
ATP9A, ATP10B, ATP8A2, ATP11C, ATP8B1, ATP11B, ATP8B3, ABCA4, ATP8B2, ATP10D, ATP9B, ATP8B4, ATP8A1, ATP10A, ATP11A
